# receptor ligand activity (GO:0048018)

Organism: Rattus norvegicus
Source: miEAA, GO Annotations indirect mature

microRNAs (11):
rno-miR-206-3p, rno-miR-141-3p, rno-miR-29a-3p, rno-miR-203a-3p, rno-miR-195-5p, rno-miR-652-3p, rno-miR-320-3p, rno-miR-1-3p, rno-miR-378a-3p, rno-miR-150-5p, rno-miR-29b-3p
